# Neuron, Aorta

Organism: Mus musculus
Source: CellMarker 2.0
Tissue: Aorta
Condition: normal

Marker genes (3):
- Plp1 (proteolipid protein (myelin) 1): experiment (PMID 34548614)
- Mly1: experiment (PMID 34548614)
- Kcan1: experiment (PMID 34548614)

Cell Ontology: CL:0000540
Papers: Single-cell transcriptome analysis reveals cellular heterogeneity in the ascending aortas of normal and high-fat diet-fed mice. Experimental & molecular medicine 2021 (PMID 34548614)
